Organism: Homo sapiens
Source: Enrichr library DSigDB
Set type: genes related to a drug: targets, kinase assay hits, perturbation signatures and literature links
Resource: http://tanlab.ucdenver.edu/DSigDB/DSigDBv1.0/

Genes (49):
- ALDH1A1 (aldehyde dehydrogenase 1 family member A1)
- ALOX15 (arachidonate 15-lipoxygenase)
- ALOX15B (arachidonate 15-lipoxygenase type B)
- AR (androgen receptor)
- BAZ2B (bromodomain adjacent to zinc finger domain 2B)
- CASP7 (caspase 7)
- CYP19A1 (cytochrome P450 family 19 subfamily A member 1)
- CYP3A4 (cytochrome P450 family 3 subfamily A member 4)
- DRD1 (dopamine receptor D1)
- EIF4H (eukaryotic translation initiation factor 4H)
- ESR1 (estrogen receptor 1)
- ESR2 (estrogen receptor 2)
- GSTO1 (glutathione S-transferase omega 1)
- HCRTR1 (hypocretin receptor 1)
- HPGD (15-hydroxyprostaglandin dehydrogenase)
- HSD17B10 (hydroxysteroid 17-beta dehydrogenase 10)
- HSPB1 (heat shock protein family B (small) member 1)
- HTT (huntingtin)
- KCNH2 (potassium voltage-gated channel subfamily H member 2)
- KCNQ1 (potassium voltage-gated channel subfamily Q member 1)
- MAPT (microtubule associated protein tau)
- MCL1 (MCL1 apoptosis regulator, BCL2 family member)
- MCOLN3 (mucolipin TRP cation channel 3)
- MDM2 (MDM2 proto-oncogene)
- MDM4 (MDM4 regulator of p53)
- MRGPRX1 (MAS related GPR family member X1)
- NLRP1 (NLR family pyrin domain containing 1)
- NLRP3 (NLR family pyrin domain containing 3)
- NR1H4 (nuclear receptor subfamily 1 group H member 4)
- PABPC1 (poly(A) binding protein cytoplasmic 1)
- PLA2G7 (phospholipase A2 group VII)
- POLB (DNA polymerase beta)
- PPARD (peroxisome proliferator activated receptor delta)
- PPME1 (protein phosphatase methylesterase 1)
- PPP1CA (protein phosphatase 1 catalytic subunit alpha)
- PREPL (prolyl endopeptidase like)
- RECQL (RecQ like helicase)
- RXRA (retinoid X receptor alpha)
- S1PR1 (sphingosine-1-phosphate receptor 1)
- SAE1 (SUMO1 activating enzyme subunit 1)
- SLC12A5 (solute carrier family 12 member 5)
- SLC22A2 (solute carrier family 22 member 2)
- SLC6A3 (solute carrier family 6 member 3)
- TDP1 (tyrosyl-DNA phosphodiesterase 1)
- TSHR (thyroid stimulating hormone receptor)
- UBA2 (ubiquitin like modifier activating enzyme 2)
- UBE2I (ubiquitin conjugating enzyme E2 I)
- USP1 (ubiquitin specific peptidase 1)
- VDR (vitamin D receptor)

Gene list: bithionol CTD 00005516
